Organism: Homo sapiens
Source: Harmonizome dataset DGIdb Drug Targets 2026
Set type: drug
Association: protein-drug associations by data aggregation and curation
Measurement: association by data aggregation

Genes (8):
EYA2, POLH, FEN1, POLI, POLK, ALDH1A1, KDM4A, EHMT2

Set: 3,5-DIIODO-L-TYROSINE
A diiodotyrosine that is L-tyrosine carrying iodo-substituents at positions C-3 and C-5 of the benzyl group. It is an intermediate in the thyroid hormone synthesis. (Chemical Entities of Biological Interest Ontology, CHEBI_15768)
Link: https://dgidb.org/results?searchType=drug&searchTerms=3,5-DIIODO-L-TYROSINE
